Organism: Homo sapiens
Source: Enrichr library Rare Diseases AutoRIF ARCHS4 Predictions
Set type: genes associated with a disease
Resource: https://amp.pharm.mssm.edu/geneshot/

Genes (200):
AADACL2 ADAM9 ADGRF4 ADH5 AIF1L AJUBA AK4 ALDH1A3 ANOS1 ANXA2 ANXA8 ANXA8L1 AQP3 ARHGAP12 ARSJ BPIFC C5orf46 CALU CANX CAPN2 CAPNS2 CAV1 CD109 CD2AP CD59
CD9 CDH3 CDS1 CEACAM6 CERS3 CHST3 CLCA2 CLCN3 CLDN8 CLEC2A CLIC4 CLINT1 CNN3 COL17A1 COL4A5 CPA4 CSTA CTNNA1 CTNNB1 CTNNBIP1 CTNND1 CWH43 DDR1 DLG1 DSC2
DSC3 DSG1 DSG2 DSP DSTN ECI2 ENDOU EPPK1 ESRP1 EXOC6B EXT2 F11R F3 FAM25BP FAM25G FERMT1 FKBP9 FLNB FRMD6 FSTL1 FXYD3 FZD7 GALNT1 GAN GJB3
GJB4 GJB5 GLTP GNG12 GPR176 GPR87 GPX8 GRHL2 GULP1 HAL HEPN1 IDH1 IL33 IMPACT IRF6 ITGA2 ITGA3 ITGA6 ITGAV ITGB1 ITPRID2 JAG1 KDELR2 KIF13A KIF5B
KIRREL1 KLF5 KLHL4 KPLCE KRT7 KRT77 KRT8P18 LAMA3 LAMC2 LAPTM4A LCE1E LCE6A LIMA1 LRRC8A LY6D MAL2 MPZL1 MYOF NCCRP1 NCKAP1 NDFIP2 NECTIN1 NET1 NIPAL1 OSTC
P3H2 PARVA PCDH1 PDIA6 PERP PLS3 PNLIPRP3 PPIC PRDX1 PRDX4 PRDX6 PROM2 PRRC1 PRSS23 PSAT1 PSMD5 PTGFRN PTPN13 PTPRK PXDN RAB1A RAB6A RAI14 RALA RCN1
REXO2 RHOC S100A13 S100A14 S100A16 SACK1B SASH1 SCEL SCNN1A SDC1 SDC4 SEPTIN10 SEPTIN2 SERINC2 SERPINB13 SERPINB5 SERPINH1 SFN SFRP1 SHC1 SLC16A1 SLC20A1 SLC22A3 SLC30A9 SNX7
SPARC SPTLC1 STK24 SYPL1 TANC1 TAX1BP3 TINAGL1 TJP1 TJP2 TMBIM6 TMED2 TMED7 TMEM98 TNFRSF21 TP63 TRIM29 TSPAN3 TWF1 UGT1A10 USO1 WASL WFDC5 WWC2 XG YES1

Gene set: Leukonychia totalis
